Organism: Homo sapiens
Source: miEAA, miRPathDB GO Biological process mature

microRNAs (9):
- hsa-let-7b-5p
- hsa-let-7f-2-3p
- hsa-miR-204-5p
- hsa-miR-21-5p
- hsa-miR-218-5p
- hsa-miR-26a-5p
- hsa-miR-574-3p
- hsa-miR-6825-5p
- hsa-miR-9-5p

microRNA set: internal peptidyl-lysine acetylation
